# PMC6170713-NIHMS1501646-supplement-Sup Table 2.Xlsx-26 Up-Regulated genes-Genes

Organism: Homo sapiens
Source: Enrichr library Rummagene signatures
Set type: gene sets mined from supplementary tables of open-access papers
Resource: https://rummagene.com/

Labelled up (23):
- KLF5 (KLF transcription factor 5)
- TACC2 (transforming acidic coiled-coil containing protein 2)
- HABP4 (hyaluronan binding protein 4)
- SHROOM3 (shroom family member 3)
- PALLD (palladin, cytoskeletal associated protein)
- CTNNAL1 (catenin alpha like 1)
- CRY1 (cryptochrome circadian regulator 1)
- GPD1L (glycerol-3-phosphate dehydrogenase 1 like)
- CAPN2 (calpain 2)
- DNAJC6 (DnaJ heat shock protein family (Hsp40) member C6)
- CHMP4C (charged multivesicular body protein 4C)
- STAC (SH3 and cysteine rich domain)
- CCN2 (cellular communication network factor 2)
- CDC42EP3 (CDC42 effector protein 3)
- AK3 (adenylate kinase 3)
- PDE1A (phosphodiesterase 1A)
- LMCD1 (LIM and cysteine rich domains 1)
- KCTD6 (potassium channel tetramerization domain containing 6)
- GADD45A (growth arrest and DNA damage inducible alpha)
- SH2D4A (SH2 domain containing 4A)
- DNMBP (dynamin binding protein)
- ADAMTS16 (ADAM metallopeptidase with thrombospondin type 1 motif 16)
- PARD3B (par-3 family cell polarity regulator beta)

Study: PMC6170713
